Organism: Candida albicans SC5314
Source: Gene Ontology annotations
Aspect: molecular function
Evidence codes: IEA electronic annotation

Genes annotated directly (1):
- CAALFM_C207430CA (trifunctional uridine nucleosidase/nicotinamide riboside hydrolase/nicotinic acid riboside hydrolase): enables, IEA

Further genes annotated to more specific terms (8):
CAALFM_C208420WA, CAALFM_C301280WA, CAALFM_C306400CA, CAALFM_C306530WA, CAALFM_C501200WA, FPG1, NTG1, OGG1

GO term: hydrolase activity, hydrolyzing N-glycosyl compounds
Catalysis of the hydrolysis of any N-glycosyl bond.
Identifier: GO:0016799
Parent terms: is a hydrolase activity, acting on glycosyl bonds
Child terms with annotated genes: ADP-ribosylarginine-[protein] hydrolase activity (1); purine nucleosidase activity (1); DNA N-glycosylase activity (6); cytokinin riboside 5'-monophosphate phosphoribohydrolase activity (1)
